Organism: Arabidopsis thaliana
Source: Plant Cistrome DAP-seq (O'Malley et al. 2016)
Assay: DAP-seq on native, methylated leaf genomic DNA
Peaks: 811
Target rule: peak summit from 1,000 bp upstream to 200 bp downstream of the gene start

Genes with a peak near their start (339):
ABCB7, ABCG25, AGL28, AGL48, AGP14, AGP4, ALY1, APC10, APK, ARI14, ASG3, AT-HSFA5, AT1G02660, AT1G02670, AT1G08870, AT1G08900, AT1G09710, AT1G09935, AT1G11185, AT1G11655, AT1G13607, AT1G13670, AT1G14460, AT1G14470, AT1G15670,
AT1G16360, AT1G18960, AT1G22190, AT1G22630, AT1G23340, AT1G25480, AT1G26799, AT1G28007, AT1G30280, AT1G30790, AT1G31920, AT1G32190, AT1G32730, AT1G33020, AT1G34490, AT1G43665, AT1G45150, AT1G48490, AT1G48660, AT1G49050, AT1G50930, AT1G51870, AT1G52155, AT1G53163, AT1G55270,
AT1G55690, AT1G63480, AT1G64870, AT1G65870, AT1G66220, AT1G68500, AT1G70080, AT1G73630, AT1G75360, AT1G77940, AT2G01023, AT2G01560, AT2G04920, AT2G05590, AT2G11010, AT2G15555, AT2G16290, AT2G18590, AT2G19390, AT2G22880, AT2G23230, AT2G24060, AT2G25185, AT2G26810, AT2G28690,
AT2G30810, AT2G30820, AT2G31100, AT2G32190, AT2G32275, AT2G32788, AT2G35820, AT2G36780, AT2G36792, AT2G41380, AT2G42030, AT2G42100, AT2G42470, AT2G46420, AT2G47280, AT2G47440, AT3G02840, AT3G04190, AT3G05320, AT3G05727, AT3G07730, AT3G08490, AT3G11880, AT3G14595, AT3G14880,
AT3G15470, AT3G17060, AT3G17155, AT3G19895, AT3G20030, AT3G21690, AT3G25640, AT3G26130, AT3G26460, AT3G26470, AT3G26720, AT3G26910, AT3G28330, AT3G28520, AT3G28780, AT3G29010, AT3G29060, AT3G29070, AT3G41761, AT3G44370, AT3G45252, AT3G45555, AT3G46901, AT3G47160, AT3G49520,
AT3G51100, AT3G51370, AT3G58000, AT3G58510, AT3G58670, AT3G59610, AT3G60710, AT3G62000, AT4G00420, AT4G01460, AT4G02170, AT4G02300, AT4G08630, AT4G08640, AT4G08670, AT4G09070, AT4G10860, AT4G10970, AT4G12410, AT4G13370, AT4G15765, AT4G15770, AT4G17210, AT4G17215, AT4G17610,
AT4G17612, AT4G17790, AT4G18630, AT4G18950, AT4G19450, AT4G21216, AT4G21926, AT4G22214, AT4G22720, AT4G23730, AT4G25225, AT4G32860, AT4G33040, AT4G36370, AT4G37950, AT5G02890, AT5G03930, AT5G05113, AT5G05120, AT5G05450, AT5G06790, AT5G06800, AT5G08240, AT5G09460, AT5G09461,
AT5G09462, AT5G09463, AT5G10990, AT5G12350, AT5G17233, AT5G18650, AT5G19030, AT5G20030, AT5G22555, AT5G23110, AT5G24320, AT5G24790, AT5G25260, AT5G26010, AT5G26840, AT5G28823, AT5G28960, AT5G29624, AT5G35945, AT5G38270, AT5G39220, AT5G42640, AT5G42840, AT5G43930, AT5G44585,
AT5G46070, AT5G47330, AT5G48140, AT5G51340, AT5G51780, AT5G51950, AT5G53610, AT5G53780, AT5G53920, AT5G54200, AT5G55750, AT5G56975, AT5G57060, AT5G59410, AT5G63070, AT5G63710, AT5G65820, ATCSA-1, ATMDAR2, ATPI4K ALPHA, ATSAC1, AUG4, BARS1, BBD1, BRC1,
BST1, BZIP60, CBL1, CPK15, CRR28, CSTF77, CYP705A32, CYP708A1, CYP710A3, CYP711A1, CYP724A1, CYP72C1, CYP78A6, CYP96A4, DAG1, DEG2, DPA4, ECIP1, eIFiso4G2, ELP, ENT6, ERF4, EXGT-A3, EXO70G1, EXPA2,
FAD2, FIP37, FLC, FMO GS-OX1, FUT9, GA20OX1, GALS3, GATL7, GAUT1, GME, GRF13, GSL03, GTB1, HDG9, HOL1, HSD6, HSF A4A, HVT1, HYL1, IDL1, ILL6, IMPA-5, IPS1, KRP2, KUP6,
LCR75, LEA, LHT1, LOL1, MBF1B, MEE56, MEKK3, MIR167a, MIR417, MOM, MPK19, MUM4, MYB76, NAC016, NAPRT2, NdhO, NF-YB1, NGA3, NTMC2T6.2, OCT6, ORP2A, ORP3C, OXP1, PAP20, PCS2,
PHT1;1, PP2A-4, PRD3, PSY, PTAC16, PTAC18, PUB54, PUM4, PYL1, RAD52-2, RBL3, RHA2B, RIN2, RST1, RTV1, RVE2, SCAMP4, SCD1, SCRL14, SDP6, SERK5, SMG7, SNRK2.5, SRT1, STI,
STY8, SUVH2, SWI1, TCP24, TOR1, TSB2, UBC12, VHA-A1, WES1, WRKY4, WSD1, XLG3, XTH20, ZFN2

Regulon: AT1G76110 binding targets
Family: ARID
Product: HMG (high mobility group) box protein with ARID/BRIGHT DNA-binding domain-containing protein
GEO sample: GSM1925144
